Gene set: GOBP_PHOSPHATIDYLINOSITOL_METABOLIC_PROCESS
Species: Homo sapiens
Database: MSigDB 2026.2.Hs, GO biological process
Description: phosphatidylinositol metabolic process
Exact source: GO:0046488

Members (94):
- MTMR6 (myotubularin related protein 6)
- OCRL (OCRL inositol polyphosphate-5-phosphatase)
- PLA2G3 (phospholipase A2 group III)
- SACM1L (SAC1 like phosphatidylinositide phosphatase)
- SYNJ1 (synaptojanin 1)
- IP6K2 (inositol hexakisphosphate kinase 2)
- LPGAT1 (lysophosphatidylglycerol acyltransferase 1)
- INPP4B (inositol polyphosphate-4-phosphatase type II B)
- TPTE2 (transmembrane phosphoinositide 3-phosphatase and tensin homolog 2)
- DGKE (diacylglycerol kinase epsilon)
- PLCD1 (phospholipase C delta 1)
- PI4K2A (phosphatidylinositol 4-kinase type 2 alpha)
- INPP5F (inositol polyphosphate-5-phosphatase F)
- PTEN (phosphatase and tensin homolog)
- PLCB3 (phospholipase C beta 3)
- SYNJ2 (synaptojanin 2)
- PLEKHA8 (pleckstrin homology domain containing A8)
- MBOAT7 (membrane bound acylglycerophosphatidylinositol O-acyltransferase MBOAT7)
- PIP5K1A (phosphatidylinositol-4-phosphate 5-kinase type 1 alpha)
- PIP4K2B (phosphatidylinositol-5-phosphate 4-kinase type 2 beta)
- RUFY1 (RUN and FYVE domain containing 1)
- PIK3C2A (phosphatidylinositol-4-phosphate 3-kinase catalytic subunit type 2 alpha)
- MTMR2 (myotubularin related protein 2)
- PLEKHA4 (pleckstrin homology domain containing A4)
- INPP5A (inositol polyphosphate-5-phosphatase A)
- PLCH1 (phospholipase C eta 1)
- PLCL2 (phospholipase C like 2)
- MTMR12 (myotubularin related protein 12)
- PI4K2B (phosphatidylinositol 4-kinase type 2 beta)
- MTMR4 (myotubularin related protein 4)
- PLCH2 (phospholipase C eta 2)
- PIPSL (PIP5K1A and PSMD4 like (pseudogene))
- PLEKHA3 (pleckstrin homology domain containing A3)
- INPP5B (inositol polyphosphate-5-phosphatase B)
- INPP4A (inositol polyphosphate-4-phosphatase type I A)
- MTMR14 (myotubularin related protein 14)
- MTMR9 (myotubularin related protein 9)
- CHRM5 (cholinergic receptor muscarinic 5)
- PIK3R5 (phosphoinositide-3-kinase regulatory subunit 5)
- IMPA1 (inositol monophosphatase 1)
- AGPAT5 (1-acylglycerol-3-phosphate O-acyltransferase 5)
- HTR2A (5-hydroxytryptamine receptor 2A)
- HTR2B (5-hydroxytryptamine receptor 2B)
- INPP5D (inositol polyphosphate-5-phosphatase D)
- PIP5K1B (phosphatidylinositol-4-phosphate 5-kinase type 1 beta)
- PIP4K2A (phosphatidylinositol-5-phosphate 4-kinase type 2 alpha)
- PI4KA (phosphatidylinositol 4-kinase alpha)
- DDHD1 (DDHD domain containing 1)
- PITPNM1 (phosphatidylinositol transfer protein membrane associated 1)
- FIG4 (FIG4 phosphoinositide 5-phosphatase)
- MTMR7 (myotubularin related protein 7)
- PLA2G4D (phospholipase A2 group IVD)
- INPPL1 (inositol polyphosphate phosphatase like 1)
- PLCE1 (phospholipase C epsilon 1)
- INPP5K (inositol polyphosphate-5-phosphatase K)
- PDGFA (platelet derived growth factor subunit A)
- PLCB2 (phospholipase C beta 2)
- INPP5E (inositol polyphosphate-5-phosphatase E)
- PIP5K1C (phosphatidylinositol-4-phosphate 5-kinase type 1 gamma)
- VAC14 (VAC14 component of PIKFYVE complex)
- PLCB4 (phospholipase C beta 4)
- PLCG2 (phospholipase C gamma 2)
- MTM1 (myotubularin 1)
- PIP5KL1 (phosphatidylinositol-4-phosphate 5-kinase like 1)
- PLCG1 (phospholipase C gamma 1)
- PIP4P2 (phosphatidylinositol-4,5-bisphosphate 4-phosphatase 2)
- SBF1 (SET binding factor 1)
- PITPNM2 (phosphatidylinositol transfer protein membrane associated 2)
- PLA2G4E (phospholipase A2 group IVE)
- IMPA2 (inositol monophosphatase 2)
- CDIPT (CDP-diacylglycerol--inositol 3-phosphatidyltransferase)
- INPP1 (inositol polyphosphate-1-phosphatase)
- PLCL1 (phospholipase C like 1 (inactive))
- PIP4K2C (phosphatidylinositol-5-phosphate 4-kinase type 2 gamma)
- PIP4P1 (phosphatidylinositol-4,5-bisphosphate 4-phosphatase 1)
- MTMR3 (myotubularin related protein 3)
- CDS1 (CDP-diacylglycerol synthase 1)
- BPNT1 (3'(2'), 5'-bisphosphate nucleotidase 1)
- PDGFB (platelet derived growth factor subunit B)
- LCLAT1 (lysocardiolipin acyltransferase 1)
- PI4KB (phosphatidylinositol 4-kinase beta)
- MTMR8 (myotubularin related protein 8)
- GALR2 (galanin receptor 2)
- PLEKHA1 (pleckstrin homology domain containing A1)
- IP6K3 (inositol hexakisphosphate kinase 3)
- BPNT2 (3'(2'), 5'-bisphosphate nucleotidase 2)
- HTR2C (5-hydroxytryptamine receptor 2C)
- IPMK (inositol polyphosphate multikinase)
- INPP5J (inositol polyphosphate-5-phosphatase J)
- BMX (BMX non-receptor tyrosine kinase)
- PIKFYVE (phosphoinositide kinase, FYVE-type zinc finger containing)
- PITPNM3 (PITPNM family member 3)
- PLCB1 (phospholipase C beta 1)
- MTMR1 (myotubularin related protein 1)
